Organism: Homo sapiens
Source: Enrichr library DepMap WG CRISPR Screens Broad CellLines 2019
Set type: genes whose CRISPR knockout reduces the fitness of a cancer cell line
Resource: https://depmap.org/

Genes (389):
NPIPA5, GTPBP10, RFPL4A, CCNC, SREK1, ERBB3, HNRNPCL1, NDUFS8, FAAP20, MED23, RAB4A, ACACA, PRCC, MTRF1L, WDR83, ICMT, GLRX3, H2BC10, ADAM11, PPME1, ARMC6, NME6, TDP2, SYT5, MED25,
GART, MT2A, KHSRP, ESPN, PRODH, GFPT1, ISCA1, SP1, PAICS, COMMD9, POLR1G, ABCB10, BARHL2, TRMT10C, TIPRL, MRPS18C, WBP1L, COX18, ACTG1, IREB2, ATP5MG, ARID2, FDX1, PGM3, ALG8,
SLC25A1, ACTR5, MRPL37, TIMM17A, RPL13A, ODR4, TNPO1, OR4S1, TTYH2, TBP, CLPB, NARS2, TYMS, TESK1, HAT1, UXS1, CDK8, ADAT3, ITGB1, RRAGC, KRTAP10-9, E2F4, RPS10, POLR2M, KCNK4,
SLBP, DNAJB6, SNRPA, BIRC6, FIS1, DLST, POLG, PFAS, CYB5R4, TMEM121B, TMEM127, PARN, TSC2, RMND1, ARHGEF7, TFB1M, USP17L5, KRAS, NMNAT1, CCDC30, MTHFD1, DNAJA1, TP63, CHTOP, PIK3CA,
SGPP1, CARS2, PIGH, GNPNAT1, H2AC18, HMBS, AMY2A, TECR, H4C12, MAP3K11, ANKRD11, ABCG1, ATP5PF, COX4I1, NAMPT, MED15, XYLT2, DHX35, PRPF39, TSC22D2, HIKESHI, RRAGA, PNKD, RBFA, TMEM242,
NUFIP1, KMT2A, DGKZ, CENPP, UAP1, CLK2, INTS12, CS, GON4L, OST4, NDUFAF7, KDSR, COQ6, OR4N2, DCAF6, DNAJC13, ILK, WWTR1, SLC39A10, RPIA, NGDN, MIB1, RBM23, SLC7A1, HNRNPA2B1,
ZC3H4, ERBB2, SLC35B2, MTG1, OGDH, TAF1A, ALAD, NDUFAF4, SSB, HS6ST1, RNF103, SLC1A2, DPH5, COXFA4, H2BC18, SNRPB2, TAF12, LIAS, AHCYL1, CLUH, NDUFA3, NDUFA9, MECR, SLC16A1, ARF1,
H3-3B, ABT1, NDUFB7, ATP5F1A, FECH, ADAR, MEN1, FAM219A, BRAT1, STN1, GRHL2, PTDSS1, AMD1, MRPL47, WARS2, ZNF133, PMM2, GTF3C3, CWC25, LPAR2, RPUSD3, NSD1, PDCD6IP, CAD, RREB1,
MRPL24, VPS37C, PDSS2, SKIC2, CIT, KLF5, H4C13, DARS2, STRA13, KRTAP19-3, GET4, DPPA5, SMARCA4, CAB39, SCO1, DDX28, UQCC2, FASN, PI4KB, TRIT1, TEFM, EAF1, PTCD1, DPY30, COA5,
LIG3, UMPS, BCAN, MED24, CA5A, RTKN, SDHAF1, CHKA, RSAD1, NUBPL, EED, LIN52, MRPL23, HEXIM1, CPAMD8, TRMT61A, WBP4, REXO2, ATP5PB, PEX26, FJX1, SLC2A1, IRX3, DOLPP1, BRD8,
CEBPB, DDX19B, COX10, MYO18A, BSG, TOMM70, NSUN4, FABP5, NIPBL, PEX11B, KCNC4, GGT1, GTF2F1, KRTAP21-1, CD2BP2, ATXN7L3, ASF1B, TXNDC17, KIF2C, VPS45, GAS2L2, FBXO47, EXT1, MDH2, NDUFAF1,
SLC3A2, AMBRA1, SLC4A7, SLC14A2, HOXD13, GPI, RAB10, DNAJB1, LTB4R, NDUFS3, LCMT1, FBXL12, NDUFS1, RFK, YPEL1, PCNT, NDUFV2, MTERF4, TFAP4, H2BC15, COA6, COX11, NAGLU, MAPK14, RHOA,
LSM10, SPTSSA, CCDC85B, SNAP29, CELF1, CFAP410, SLC38A11, FANCI, ZNF593, POLE3, CEP97, MRPL46, ZNF629, LARP1, RNF41, SLC4A5, TIAL1, STX4, ARID5A, CYP4F11, CYB5B, CMIP, GATB, UCHL5, MEAF6,
ESRRA, IMMT, DERL2, KXD1, METTL23, MRPL48, TP53BP1, SERINC4, DMAC1, NDUFC2, UBE2O, MEX3A, FDFT1, MRPL44, PEF1, BRSK2, PGP, BHLHA15, RFC1, SAP130, C3orf38, NAA30, VPS53, NFU1, PKN2,
ATP5PO, RMND5A, PITRM1, GCSH, KEAP1, MMACHC, CCP110, FOXL2, SKIC3, RIF1, FPGS, RBX1, HSPA1A, PDS5A, IBA57, ATIC, SQLE, AHSA1, SCYL1, MED16, CDK12, TAF6L, LIN54, MRM2, OR1E2,
ADSS2, PTAR1, TEKT4, YME1L1, OR8A1, FZR1, LIMS1, TIMMDC1, RBSN, APC, MIEN1, PRAMEF12, NAV1, GTF2H2

Set: HARA
